Organism: Homo sapiens
Source: ChEA3 tissue library, breast
Content: genes co-expressed with the factor in samples of this tissue

Co-expressed genes (300):
APPBP2, NCOA3, MED13, SYTL2, RPS6KB1, TRIM37, EPB41L5, ZNF572, USP32, ATP9A, CHD6, HEATR6, TLK2, KDM5B, NRCAM, INTS2, HIPK1, DDX6, PSMD6, PPM1D, CSDE1, CLTC, TOP2B, NRAS, DHX40,
RBAK, BRIP1, SIKE1, SPOPL, SLC9A2, FAM106DP, SPTSSB, MREG, ZNF12, GAPVD1, SACK1B, NMD3, BAGE2, RP3-382I10.7, BCAS3, ARHGAP12, TRPM7, ADAMTS19, TPTE, BRWD1, PARD6B, TUBD1, KRT18, PPP1R15B, LMBR1,
MYO5C, ZDHHC20, ZFP62, HECTD1, PLEKHF2, SMARCD2, DMXL2, ZMYM2, INPP4B, HMGN1, CDYL2, SLC25A24, PRICKLE2, RAB22A, GAN, TRIQK, ZFP1, SLC38A1, SIX4, PRMT6, CERS2, NBN, RNF139, RP11-382A20.3, AP4E1,
SLC7A2, PRKAR1A, VMP1, LPCAT1, PRELID3B, PPP6R3, EIF4B, TANC2, SMG8, PCDHA11, ZNF627, RP5-1049G16.4, DCDC2, ZMYND11, DMRTA1, CPNE3, CEP15, ARPP19, SETDB1, RBM12B, MB21D2, DCP2, SP3, B3GALNT1, TSPYL1,
TMED8, CAND1, DPY19L4, TBC1D30, SMIM14, ATG2B, FTSJ3, SCAF8, AP1G1, DICER1, NELFCD, ZNF75D, NBEA, ATMIN, GPD1L, CHD8, MTMR4, HENMT1, LRRC37A16P, TDRKH, BCAS2, RP11-556O9.4, GRHL2, CCDC170, VSIG10,
BAG5, ATAD2B, ISOC1, COIL, ZFP90, GNA13, TBK1, GTF2IP4, PLCB1, MAP10, UBE4A, NSD1, SULF2, DTNA, ADGRG6, PDS5B, ATXN7, SLC2A3P4, UGDH, N4BP3, OCLN, STX6, RGS9BP, IREB2, ZNF510,
GFRA1, DIDO1, PPP1R3D, THOC7, TBX2, ERCC6L2, CCDC47, GPHRB, ASB7, PAWR, PSPC1, ZNF845, SPICE1, SYT10, ZNF138, GTF2I, TMEM64, FAM120AOS, STYX, MSX2, TRIM33, DSCAM, WWOX, SPPL2A, RAB3D,
MAP4K3, FREM2, ZBTB6, ARID2, SKA2, GID8, ANKIB1, TOGARAM1, VANGL1, TFAP2C, CMTR2, CACNG4, EMP2, SLC35A1, LEO1, FAM199X, CSTF1, KLHL36, BMP7, NUCKS1, FLVCR2, SOCS4, H3C6, PFDN4, CCSER1,
SAMD15, ZNF254, COG3, FUT9, TMEM150C, ZNF252P, TYW2, HELZ, SETD3, ZNF443, RMDN1, OSGIN2, ANKRD18EP, BIRC6, KRT18P28, XIAP, STRBP, PDE8A, OTUD6B, NRIP1, VIRMA, ZNF433, NRBP1, VAPB, EPHA6,
ZNF564, SP1, FAM91A1, CDH1, ZBED6, OSR2, PDIK1L, VHL, KLHL12, SYDE2, FAM171B, SYNJ2BP, NECAB1, UBR5, ZBTB10, ADRA2C, FAM185A, HACD3, CCDC117, KRT8, DDX42, RP11-15E18.5, LRRC1, BAMBI, DCLRE1B,
KMT5B, TSPYL5, CUX1, FOXA1, ZDHHC23, EEF1A2, CAMSAP1, PCDHAC2, EEIG2, NEBL, CCNT1, UBR3, WDR20, RRM2B, MAPK6, ANXA9, RANBP17, ZNF687, DCAF4, RPE, CXXC5, ZNF287, CDC50B, RPL30, MIER3,
AGGF1, SIN3A, SPIN1, PPM1A, MGA, H3-3B, ZBTB26, TBC1D5, SLC66A3, LSM14B, GABPB1, ZC3H11A, TMEM178B, TP53INP1, STX16-NPEPL1, SNX4, ZNF148, SLC44A1, SKIC8, FBP1, RP11-3K24.3, DYNLL2, PRPF6, OR8D1, PTBP3

Transcription factor: ZNF217 (zinc finger protein 217)
